# cerebellar ataxia, impaired intellectual development, and dysequilibrium syndrome 2

Organism: Caenorhabditis elegans
Source: Alliance of Genome Resources disease annotations
Evidence codes: IEA electronic annotation

A cerebellar ataxia, impaired intellectual development, and dysequilibrium syndrome that has material basis in homozygous mutation in the WDR81 gene on chromosome 17p13.3.

Associated genes (1):
- sorf-2 (Suppressor of organelle fusion 2): implicated via orthology, IEA based on WDR81 (Hsa)

Identifier: DOID:0070557
Synonyms: CAMRQ2; CAMRQ syndrome 2; cerebellar ataxia and mental retardation with or without quadrupedal locomotion 2; CEREBELLAR ATAXIA, INTELLECTUAL DISABILITY, AND DYSEQUILIBRIUM SYNDROME 2; cerebellar ataxia, mental retardation, and disequilibrium syndrome 2; cerebellar ataxia, mental retardation, and dysequilibrium syndrome 2
Parent terms: is a cerebellar ataxia, impaired intellectual development, and dysequilibrium syndrome
